Organism: Homo sapiens
Source: miEAA, NPInter precursor

microRNAs (1):
hsa-mir-32

microRNA set: NONHSAG027834
